holoprosencephaly 3
Xenopus tropicalis, Alliance of Genome Resources disease annotations

A holoprosencephaly that has material basis in heterozygous mutation in the SHH gene on chromosome 7q36.

Identifier: DOID:0110875
Synonyms: HLP3; HPE3
Parent terms: is a autosomal dominant disease; is a holoprosencephaly
Evidence codes: IEA electronic annotation

Associated genes (1):
- shh (sonic hedgehog): implicated via orthology, IEA based on SHH (Hsa), Shh (Mmu)
